Structure: mechanoreceptor cell
Species: Danio rerio
Database: Alliance of Genome Resources curated wild-type expression
Description: A cell specialized to transduce mechanical stimuli and relay that information centrally in the nervous system.
Identifier: ZFA:0009120
Synonyms: mechanoreceptor cells
Parent terms: is a receptor cell (sensu Animalia)
Child terms with annotated genes: cerebrospinal fluid contacting neuron (14); hair cell (93)
Aspect: zebrafish anatomy

Genes expressed here (1):
- rltgr (RAMP-like triterpene glycoside receptor): (Larval:Days 7-13, immunohistochemistry) PMID:29044184

Further genes annotated to more specific terms (106):
myo6b, ctbp2a, gmds, grxcr1a, slc17a8, slc26a5, sox1b, calm1b, sox1a, gad1b, cd74a, zdhhc16b, atp2b1a, kcnn1b, trpv4, dre-mir-183, pou4f3, sst1.1, s100s, tekt3, wu:fb60e10, emx2, sim1a, notch1a, itga8,
setb, ca2, atf5b, cldnb, pdzd7b, anos1a, ddt, svila, lhfpl5a, ca15a, etfa, kars1, pvalb8, whrnb, ush1c, gata3, capgb, nrxn3b, tomt, prnprs3, pcdh15a, pkd1l2a, anos1b, slc17a7a, synj1,
urp2, jag2b, pax2a, adgrv1, eya1, pcsk5a, fgf3, dkk2, rsph9, get1, cacna1da, tectb, hcn1, pdzd7a, fscn2b, atoh1a, clrn1, ntrk2b, fgf10a, tal1, cc2d2a, ctbp2l, nrxn3a, ift46, fthl28,
cep70, tmc2b, gabra4, pax5, gata2a, tal2, smpx, dmxl2, urp1, dre-mir-96, dlb, gfi1ab, dre-mir-182, dla, seta, sox2, lhfpl5b, cfap68, myo7aa, otofa, macf1a, pkd2l1, svilc, mir200a, ift88,
tmc2a, dld, ush1ga, s100t, atoh1b, bdnf
